nuclear membrane
Homo sapiens, Gene Ontology annotations

Either of the lipid bilayers that surround the nucleus and form the nuclear envelope; excludes the intermembrane space.

Identifier: GO:0031965
Parent terms: is a organelle membrane; part of nuclear envelope
Child terms with annotated genes: nuclear inner membrane (56); nuclear outer membrane (32)
Aspect: cellular component
Evidence codes: EXP inferred from experiment; HDA high-throughput direct assay; IBA biological aspect of ancestor; IC inferred by curator; IDA direct assay; IEA electronic annotation; IMP mutant phenotype; ISS sequence or structural similarity; NAS non-traceable author statement; TAS traceable author statement

Genes annotated directly (101):
- ADRA1A (adrenoceptor alpha 1A): located in, EXP PMID:18802028; IDA PMID:22120526; IEA
- ADRA1B (adrenoceptor alpha 1B): located in, EXP PMID:18802028; IDA PMID:22120526; IEA
- AKAP6 (A-kinase anchoring protein 6): is active in, IBA | located in, IEA
- ALOX5 (arachidonate 5-lipoxygenase): located in, EXP PMID:16275640; IDA PMID:8245774; IEA
- ALOX5AP (arachidonate 5-lipoxygenase activating protein): located in, IDA PMID:8245774; IEA
- AMBP (alpha-1-microglobulin/bikunin precursor): located in, EXP PMID:22096585; IEA
- ANXA4 (annexin A4): located in, IDA PMID:16687573
- AQP1 (aquaporin 1 (Colton blood group)): located in, IDA PMID:17645239
- ATP2A3 (ATPase sarcoplasmic/endoplasmic reticulum Ca2+ transporting 3): located in, EXP PMID:15028735; IEA
- BCL2 (BCL2 apoptosis regulator): located in, IDA PMID:1502141; IDA PMID:8402648; IEA
- BCL2L10 (BCL2 like 10): located in, EXP PMID:11593390; IEA
- C9orf72 (C9orf72-SMCR8 complex subunit): located in, EXP PMID:26174152; IDA PMID:26174152; IEA
- CCND1 (cyclin D1): located in, EXP PMID:9106657; IEA
- CCND2 (cyclin D2): located in, IDA PMID:18827403; IEA
- CCNI (cyclin I): located in, EXP PMID:28860486; IEA
- CDK4 (cyclin dependent kinase 4): located in, IDA; IDA PMID:18827403; IEA
- CLIC1 (CLIC family member 1): located in, EXP PMID:9139710; IEA
- CNEP1R1 (CTD nuclear envelope phosphatase 1 regulatory subunit 1): located in, IDA PMID:22134922; IEA
- CTDNEP1 (CTD nuclear envelope phosphatase 1): located in, IDA PMID:22134922; IEA
- DHX37 (DEAH-box helicase 37): located in, IDA PMID:31337883; IEA
- DISP3 (dispatched RND transporter family member 3): located in, IEA; ISS PMID:19179482
- DMPK (DM1 protein kinase): located in, ISS
- DNAJB12 (DnaJ heat shock protein family (Hsp40) member B12): located in, IDA; EXP PMID:24732912; IEA
- DNAJB14 (DnaJ heat shock protein family (Hsp40) member B14): located in, EXP PMID:24732912; IEA
- DUX4 (double homeobox 4): located in, IDA PMID:17588759
- EPC1 (enhancer of polycomb 1): located in, IDA PMID:10976108
- GCHFR (GTP cyclohydrolase I feedback regulator): located in, IDA PMID:16778797; IEA
- H2BW1 (H2B.W histone 1): located in, EXP PMID:15475252; IEA
- HAX1 (HCLS1 associated protein X-1): located in, EXP PMID:9058808; IEA
- HPN (hepsin): colocalizes with, IDA PMID:15614436
- IL15RA (interleukin 15 receptor subunit alpha): located in, EXP PMID:10480910; IEA
- INTS2 (integrator complex subunit 2): located in, EXP PMID:16239144; IEA
- IPO5 (importin 5): is active in, IC PMID:31340999 | located in, IDA
- KPNA2 (karyopherin subunit alpha 2): is active in, IDA PMID:7635189
- LMNA (lamin A/C): located in, HDA PMID:16791210; IDA PMID:32175648; IEA
- LMNB1 (lamin B1): located in, IDA; HDA PMID:16791210; IEA
- LTC4S (leukotriene C4 synthase): located in, IDA PMID:12023288; EXP PMID:19233132; IEA
- LYPLA1 (lysophospholipase 1): located in, IDA PMID:19439193; IEA
- MACO1 (macoilin 1): is active in, IBA | located in, ISS; IEA; ISS PMID:15255972
- MAJIN (membrane anchored junction protein): is active in, IDA PMID:30718482
- MYO6 (myosin VI): located in, IDA PMID:16507995
- MYOF (myoferlin): located in, EXP PMID:10607832; IEA
- NOS1AP (nitric oxide synthase 1 adaptor protein): colocalizes with, ISS (part of fetal cardiomyocyte) PMID:24665357
- NRM (nurim): is active in, IBA | located in, IDA
- NRXN1 (neurexin 1): located in, ISS (part of hippocampal pyramidal neuron; part of neuronal cell body)
- NUP107 (nucleoporin 107): located in, IDA; EXP PMID:11564755; IDA PMID:12802065; IDA PMID:15229283; 2 more
- NUP153 (nucleoporin 153): located in, IDA; IDA PMID:11839768; IDA PMID:12802065; IDA PMID:15229283; 2 more
- NUP155 (nucleoporin 155): located in, IDA; ISS; IEA
- NUP205 (nucleoporin 205): located in, EXP PMID:12802065; IDA PMID:15229283; IEA
- NUP210L (nucleoporin 210 like): located in, EXP PMID:38129135; IEA
- NUP35 (nucleoporin 35): located in, IDA; EXP PMID:15703211; IEA
- NUP42 (nucleoporin 42): located in, IDA; EXP PMID:12228227; EXP PMID:16000379; IEA
- NUP50 (nucleoporin 50): located in, IDA; IDA PMID:12802065; ISS; IEA
- NUP85 (nucleoporin 85): located in, EXP PMID:12196509; IEA
- NUP93 (nucleoporin 93): located in, IDA PMID:15229283; ISS; IEA
- NUP98 (nucleoporin 98 and 96 precursor): located in, EXP PMID:10087256; EXP PMID:11106761; IDA PMID:11839768; EXP PMID:12191480; 6 more
- NUTF2 (nuclear transport factor 2): located in, ISS
- OSBPL3 (oxysterol binding protein like 3): is active in, IBA | located in, IDA PMID:14593528; IEA
- OSBPL6 (oxysterol binding protein like 6): is active in, IBA | located in, IDA PMID:14593528
- OSBPL7 (oxysterol binding protein like 7): is active in, IBA
- OSBPL8 (oxysterol binding protein like 8): located in, EXP PMID:21698267; IEA
- PLPP6 (phospholipid phosphatase 6): located in, IDA PMID:20110354
- PML (PML nuclear body scaffold): located in, IDA PMID:16778193
- PRICKLE1 (prickle planar cell polarity protein 1): located in, IDA PMID:14645515; IDA PMID:16417580; IEA
- PSEN1 (presenilin 1): located in, IDA PMID:9298903; IEA
- RANBP2 (RAN binding protein 2): located in, IDA; IDA PMID:11839768; IEA
- RBM15 (RNA binding motif protein 15): located in, EXP PMID:19786495; IEA
- REPIN1 (replication initiator 1): located in, ISS
- RETSAT (retinol saturase): located in, IEA; ISS PMID:15358783
- SCRN1 (secernin 1): located in, IDA PMID:10942595
- SENP2 (SUMO specific peptidase 2): located in, EXP PMID:12192048; IEA
- SEPHS1 (selenophosphate synthetase 1): located in, EXP PMID:20471958; IDA PMID:20471958; IEA
- SLC30A1 (solute carrier family 30 member 1): located in, IDA PMID:18158319; IEA
- SLC52A3 (solute carrier family 52 member 3): located in, EXP PMID:29428966; IEA
- SPAST (spastin): located in, EXP PMID:16026783; IDA PMID:26040712; IMP PMID:26040712; IEA
- SPATA46 (spermatogenesis associated 46): is active in, IBA | located in, ISS; IEA
- SUMO1 (small ubiquitin like modifier 1): located in, IDA; EXP PMID:10574707; EXP PMID:12383504; IEA
- SYNE1 (spectrin repeat containing nuclear envelope protein 1): is active in, IBA | located in, IDA
- SYNE2 (spectrin repeat containing nuclear envelope protein 2): is active in, IBA
- TBC1D20 (TBC1 domain family member 20): located in, IDA PMID:17684057
- TERB2 (telomere repeat binding bouquet formation protein 2): is active in, IDA PMID:30718482
- TMC6 (transmembrane channel like 6): located in, IDA PMID:18158319; IEA
- TMC8 (transmembrane channel like 8): located in, IDA PMID:18158319; IEA
- TMEM147 (transmembrane protein 147): located in, IDA PMID:32694168; IEA
- TMEM168 (transmembrane protein 168): located in, IDA PMID:32175648; IEA
- TMEM18 (transmembrane protein 18): is active in, IBA | located in, IDA PMID:18559506; EXP PMID:21980424; IEA
- TMEM201 (transmembrane protein 201): is active in, IBA | located in, IDA; IEA
- TMEM38A (transmembrane protein 38A): located in, NAS PMID:19095005; ISS; IEA
- TMEM38B (transmembrane protein 38B): located in, NAS PMID:19095005
- TMEM53 (transmembrane protein 53): located in, IDA PMID:33824347
- TMEM97 (transmembrane protein 97): located in, IDA PMID:19583955; IEA
- TNKS (tankyrase): located in, TAS PMID:11454873
- TOR1A (torsin family 1 member A): located in, IDA; EXP PMID:14970196; EXP PMID:29053766; IEA
- TOR1AIP1 (torsin 1A interacting protein 1): is active in, IBA | located in, IDA
- TPR (translocated promoter region, nuclear basket protein): located in, IDA; IDA PMID:11514627; IDA PMID:11839768; IDA PMID:11952838; 10 more
- TRIM27 (tripartite motif containing 27): located in, IDA PMID:10976108
- TUG1 (taurine up-regulated 1): located in, EXP PMID:32894169; IEA
- TXLNG (taxilin gamma): located in, IDA PMID:15911876; IEA
- WDFY3 (WD repeat and FYVE domain containing 3): located in, EXP PMID:15292400; EXP PMID:20168092; EXP PMID:20417604; EXP PMID:20971078; 1 more
- WTAP (WT1 associated protein): located in, IDA PMID:10942595
- ZNF354C (zinc finger protein 354C): located in, IDA PMID:33154469; IEA

Genes annotated directly: located in, IEA (34):
ABL1, BCL2L1, BROX, CANX, CD38, CEPT1, CMTM3, DNAJC1, DTL, EDNRB, EGFR, EI24, ERBIN, INTS1, INTS5, MTDH, NOC4L, NPIPA1, NPR1, NUP210, PAFAH1B1, POM121C, PRKG2, PSEN2, PTGDS,
QSOX2, RRP12, SHISA5, SORT1, STAU2, STX1A, TMEM176B, TOR1AIP2, TOR1B

Genes annotated directly: located in, IDA (60):
- AAAS (aladin WD repeat nucleoporin)
- AHCTF1 (AT-hook containing transcription factor 1)
- AK9 (adenylate kinase 9)
- BRIP1 (BRCA1 interacting DNA helicase 1)
- CASC3 (CASC3 exon junction complex subunit)
- CEMIP (cell migration inducing hyaluronidase 1)
- CENPV (centromere protein V)
- CERS2 (ceramide synthase 2)
- CLK1 (CDC like kinase 1)
- CPNE1 (copine 1)
- CUEDC2 (CUE domain containing 2)
- DNAJB2 (DnaJ heat shock protein family (Hsp40) member B2)
- DTX2 (deltex E3 ubiquitin ligase 2)
- DUSP2 (dual specificity phosphatase 2)
- EBP (EBP cholestenol delta-isomerase)
- FAM169A (family with sequence similarity 169 member A)
- FZR1 (fizzy and cell division cycle 20 related 1)
- GCH1 (GTP cyclohydrolase 1)
- GLE1 (GLE1 RNA export mediator)
- GRK5 (G protein-coupled receptor kinase 5)
- GTF3C3 (general transcription factor IIIC subunit 3)
- HABP4 (hyaluronan binding protein 4)
- HMGA1 (high mobility group AT-hook 1)
- HUWE1 (HECT, UBA and WWE domain containing E3 ubiquitin protein ligase 1)
- INPP4A (inositol polyphosphate-4-phosphatase type I A)
- KDR (kinase insert domain receptor)
- KLHDC2 (kelch domain containing 2)
- KPNB1 (karyopherin subunit beta 1)
- LEMD3 (LEM domain containing 3)
- LMNB2 (lamin B2)
- MAD1L1 (mitotic arrest deficient 1 like 1)
- MAD2L1BP (MAD2L1 binding protein)
- MCM3AP (minichromosome maintenance complex component 3 associated protein)
- MINDY3 (MINDY lysine 48 deubiquitinase 3)
- MRTFA (myocardin related transcription factor A)
- MX1 (MX dynamin like GTPase 1)
- NR4A1 (nuclear receptor subfamily 4 group A member 1)
- NUP133 (nucleoporin 133)
- PAK5 (p21 (RAC1) activated kinase 5)
- PHF11 (PHD finger protein 11)
- PHF20 (PHD finger protein 20)
- PLRG1 (pleiotropic regulator 1)
- RANGAP1 (Ran GTPase activating protein 1)
- RBMX2 (RNA binding motif protein X-linked 2)
- RIF1 (replication timing regulatory factor 1)
- RNF6 (ring finger protein 6)
- RTEL1 (regulator of telomere elongation helicase 1)
- SDCBP (syndecan binding protein)
- SETBP1 (SET binding protein 1)
- SMOX (spermine oxidase)
- SUN1 (Sad1 and UNC84 domain containing 1)
- SUN2 (Sad1 and UNC84 domain containing 2)
- TAF3 (TATA-box binding protein associated factor 3)
- TET1 (tet methylcytosine dioxygenase 1)
- TFDP3 (transcription factor Dp family member 3)
- TNRC18 (trinucleotide repeat containing 18)
- ZBED1 (zinc finger BED-type containing 1)
- ZC3HC1 (zinc finger C3HC-type containing 1)
- ZNF224 (zinc finger protein 224)
- ZNF383 (zinc finger protein 383)

Genes annotated directly: located in, ISS; IEA (14):
- NSMF (NMDA receptor synaptonuclear signaling and neuronal migration factor)
- NUP54 (nucleoporin 54)
- SLC22A3 (solute carrier family 22 member 3)
- GNAQ (G protein subunit alpha q)
- TEX2 (testis expressed 2)
- MYORG (myogenesis regulating glycosidase)
- NLRP6 (NLR family pyrin domain containing 6)
- QRICH2 (glutamine rich 2)
- PAK1 (p21 (RAC1) activated kinase 1)
- VAPA (VAMP associated protein A)
- LPIN1 (lipin 1)
- NUP58 (nucleoporin 58)
- PLCB1 (phospholipase C beta 1)
- TMCO5A (transmembrane and coiled-coil domains 5A)

Genes annotated directly: located in, IDA; IEA (8):
- TMPO (thymopoietin)
- NUP62 (nucleoporin 62)
- LEMD2 (LEM domain nuclear envelope protein 2)
- SYNE3 (spectrin repeat containing nuclear envelope family member 3)
- NDC1 (NDC1 transmembrane nucleoporin)
- EMD (emerin)
- POM121 (POM121 transmembrane nucleoporin)
- LBR (lamin B receptor)

Further genes annotated to more specific terms (56):
ARL6IP6, ATP11B, ATP1B4, BOK, CBX3, CLMN, CPTP, DHCR7, DPY19L2, DPY19L2P2, ENO1, ERN1, FAM209A, FAM209B, GHRHR, GRM5, GUCY2D, GUCY2F, IFFO1, IFI27, ITPR1, ITPR3, ITPRIP, KASH5, KCNH1,
LRPPRC, MATR3, NAV3, NEMP1, NEMP2, NPAP1, P2RX6, PTGS2, RNF13, SIGMAR1, SIRT1, SLC75A1, SMAD1, SMAD3, SMPD4, SNCA, SPAG4, SUN3, SUN5, SYNE4, TERB1, TM7SF2, TMEM109, TMEM120A, TMEM120B,
TMEM43, TMX4, TRAPPC2B, UGT2B28, UNC50, ZMPSTE24
